Relations of Homo sapiens POLR3B in curated interaction databases, through Pathway Commons

POLR3B interacts with APOBEC3D (IntAct/BioGRID) [PMID 28514442]; APPL2 (BioGRID) [PMID 35271311]; ASNSD1 (BioGRID) [PMID 35271311]; ATG9A (BioGRID) [PMID 34369648]; BDP1 (BioGRID) [PMID 35271311]; BRD3 (BioGRID) [PMID 30554943]; BRD4 (BioGRID) [PMID 32416067]; BRF1 (BioGRID) [PMID 35271311]; C9orf78 (BioGRID) [PMID 35241646]; CD74 (IntAct/BioGRID) [PMID 30833792]; CHM (IntAct) [PMID 19615732]; CRCP (IntAct/BioGRID) [PMID 22939629, 24981860, 26344197, 33558764, 33558766, 33674783 and 1 more]; CSNK2A1 (BioGRID) [PMID 35271311]; CSNK2A2 (BioGRID) [PMID 35271311]; DNAAF10 (BioGRID) [PMID 24981860]; DSCAM (IntAct) [PMID 35914814]; DSN1 (IntAct/BioGRID) [PMID 26496610]; EEF1A1 (BioGRID) [PMID 26344197]; FKBP5 (BioGRID) [PMID 35271311]; GPN1 (BioGRID) [PMID 17643375, 33961781, 35271311]; GPN3 (IntAct/BioGRID) [PMID 26186194, 28514442, 33961781, 35271311]; GSK3A (IntAct/BioGRID) [PMID 26496610]; IPO9 (BioGRID) [PMID 26344197]; MAF1 (BioGRID) [PMID 26186194, 35271311]; MAGEA9 (BioGRID) [PMID 33961781].
POLR3B interacts with MAGEA9B (BioGRID) [PMID 33961781]; MATR3 (IntAct/BioGRID) [PMID 26496610]; MED4 (BioGRID) [PMID 24981860]; MKI67 (BioGRID) [PMID 35271311]; MOV10 (BioGRID) [PMID 22658674]; MRPL17 (BioGRID) [PMID 26344197]; MYC (BioGRID) [PMID 29467282]; MYZAP (BioGRID) [PMID 24981860]; NOB1 (BioGRID) [PMID 26344197]; NTRK1 (BioGRID) [PMID 25921289]; NXF1 (BioGRID) [PMID 22658674]; P4HA2 (IntAct/BioGRID) [PMID 28514442]; PDRG1 (BioGRID) [PMID 24981860]; PFDN2 (BioGRID) [PMID 24981860, 33961781, 35271311]; PFDN6 (BioGRID) [PMID 24981860, 35271311]; PIH1D1 (IntAct/BioGRID) [PMID 24981860, 26186194, 28514442, 33961781]; PIK3C2A (BioGRID) [PMID 35271311]; PLEKHA4 (BioGRID) [PMID 31091453]; POLR1A (BioGRID) [PMID 24981860, 26344197]; POLR1B (BioGRID) [PMID 24981860, 26344197]; POLR1C (IntAct/BioGRID) [PMID 22939629, 24981860, 26344197, 28514442, 33558764, 33558766 and 4 more]; POLR1D (IntAct/BioGRID) [PMID 22939629, 24981860, 26344197, 33558764, 33558766, 33674783 and 2 more]; POLR1E (BioGRID) [PMID 24981860]; POLR1G (BioGRID) [PMID 24981860]; POLR1H (BioGRID) [PMID 24981860].
POLR3B interacts with POLR2A (BioGRID) [PMID 24981860, 26344197]; POLR2B (BioGRID) [PMID 24981860]; POLR2C (BioGRID) [PMID 24981860, 34079125]; POLR2D (BioGRID) [PMID 24981860]; POLR2E (IntAct/BioGRID) [PMID 24981860, 26344197, 28514442, 33558764, 33558766, 33674783 and 2 more]; POLR2F (IntAct/BioGRID) [PMID 24981860, 26496610, 33558764, 33558766, 33674783, 33961781 and 1 more]; POLR2G (BioGRID) [PMID 24981860]; POLR2H (IntAct/BioGRID) [PMID 22939629, 24981860, 26344197, 33558764, 33558766, 33674783 and 1 more]; POLR2I (BioGRID) [PMID 24981860]; POLR2J (BioGRID) [PMID 24981860]; POLR2K (IntAct/BioGRID) [PMID 24981860, 33558764, 33558766, 33674783, 35271311]; POLR2L (IntAct/BioGRID) [PMID 24981860, 33558764, 33558766, 33674783, 33961781, 35271311]; POLR2M (BioGRID) [PMID 24981860]; POLR3A (IntAct/BioGRID) [PMID 22939629, 24981860, 26344197, 33558764, 33558766, 33674783 and 2 more]; POLR3C (IntAct/BioGRID) [PMID 26344197, 33558764, 33558766, 33674783, 35271311, 35831314]; POLR3D (IntAct/BioGRID) [PMID 12391170, 22939629, 24981860, 26186194, 26344197, 28514442 and 6 more]; POLR3E (IntAct/BioGRID) [PMID 24981860, 26344197, 26496610, 28514442, 33558764, 33558766 and 4 more]; POLR3F (IntAct/BioGRID) [PMID 26344197, 33558764, 33558766, 33674783, 35271311, 35831314]; POLR3G (IntAct/BioGRID) [PMID 26344197, 33558764, 33558766, 33674783, 35271311, 35831314]; POLR3GL (IntAct/BioGRID) [PMID 28514442, 33961781, 35271311, 35831314]; POLR3H (IntAct/BioGRID) [PMID 17643375, 22939629, 24981860, 26344197, 33558764, 33558766 and 4 more]; POLR3K (IntAct/BioGRID) [PMID 24981860, 26344197, 33558764, 33558766, 33674783, 33961781 and 1 more]; PPP1CA (BioGRID) [PMID 26186194]; PPP1CC (IntAct/BioGRID) [PMID 26186194, 28514442, 33961781]; PRKN (BioGRID) [PMID 35256949, 35509820].
POLR3B interacts with PSME1 (BioGRID) [PMID 33961781]; PTGES3 (BioGRID) [PMID 35271311]; RAE1 (BioGRID) [PMID 19615732]; RBP4 (BioGRID) [PMID 33961781]; RBPJ (BioGRID) [PMID 36129980]; RIOK1 (BioGRID) [PMID 21081503]; RIPK4 (IntAct/BioGRID) [PMID 26972000]; RPAP1 (BioGRID) [PMID 17643375]; RPAP2 (BioGRID) [PMID 17643375, 24981860]; RPAP3 (BioGRID) [PMID 24981860, 33961781, 35271311]; RPL30 (BioGRID) [PMID 26344197]; RPRD1A (BioGRID) [PMID 24981860]; RPRD1B (BioGRID) [PMID 24981860]; RPRD2 (BioGRID) [PMID 24981860]; RRS1 (BioGRID) [PMID 26344197]; RYBP (IntAct/BioGRID) [PMID 34316702]; SDHA (IntAct/BioGRID) [PMID 30021884]; SERF2 (IntAct/BioGRID) [PMID 30021884]; SKAP1 (BioGRID) [PMID 26186194]; SMARCA5 (BioGRID) [PMID 26344197]; TBP (BioGRID) [PMID 35271311]; TP53 (BioGRID) [PMID 35271311]; TPT1 (BioGRID) [PMID 28846114]; TRIM28 (BioGRID) [PMID 29955894]; TRIM67 (BioGRID) [PMID 36215168].
POLR3B interacts with TRMT1L (BioGRID) [PMID 35271311]; TSR1 (BioGRID) [PMID 22939629, 26344197]; URI1 (BioGRID) [PMID 24981860, 27780869, 28561026, 35271311]; UVRAG (BioGRID) [PMID 35271311]; UXT (IntAct/BioGRID) [PMID 24981860, 28514442, 33961781, 35271311]; ZRANB1 (BioGRID) [PMID 35944360].
POLR3B is affected by magnesium(2+) (IntAct) [PMID 14681455, 33558764, 35133940]; zinc(2+) (IntAct) [PMID 14681455, 33558764, 35133940].
POLR3B is in a complex with CRCP (IntAct) [PMID 14681455, 33558764, 35133940]; POLR1C (IntAct) [PMID 14681455, 33558764, 35133940]; POLR1D (IntAct) [PMID 14681455, 33558764, 35133940]; POLR2E (IntAct) [PMID 14681455, 33558764, 35133940]; POLR2F (IntAct) [PMID 14681455, 33558764, 35133940]; POLR2H (IntAct) [PMID 14681455, 33558764, 35133940]; POLR2K (IntAct) [PMID 14681455, 33558764, 35133940]; POLR2L (IntAct) [PMID 14681455, 33558764, 35133940]; POLR3A (IntAct) [PMID 14681455, 33558764, 35133940]; POLR3C (IntAct) [PMID 14681455, 33558764, 35133940]; POLR3D (IntAct) [PMID 14681455, 33558764, 35133940]; POLR3E (IntAct) [PMID 14681455, 33558764, 35133940]; POLR3F (IntAct) [PMID 14681455, 33558764, 35133940]; POLR3G (IntAct) [PMID 14681455, 33558764, 35133940]; POLR3GL (IntAct) [PMID 14681455, 33558764, 35133940]; POLR3H (IntAct) [PMID 14681455, 33558764, 35133940]; POLR3K (IntAct) [PMID 14681455, 33558764, 35133940].